GO term: post-translational protein targeting to membrane, translocation
Species: Dictyostelium discoideum
Database: Gene Ontology annotations
Description: The process in which a protein translocates through the ER membrane posttranslationally.
Identifier: GO:0031204
Synonyms: posttranslational protein membrane targeting, translocation; posttranslational protein targeting to membrane, translocation; protein translocation during posttranslational protein targeting to membrane
Parent terms: is a intracellular protein transmembrane transport; part of post-translational protein targeting to endoplasmic reticulum membrane
Aspect: biological process
Evidence codes: IBA biological aspect of ancestor; ISS sequence or structural similarity

Genes annotated directly (3):
- sec61b (protein transport protein SEC61 beta subunit): involved in, IBA
- sec61g (protein transport protein SEC61 gamma subunit): involved in, IBA
- sec61a (SecY family protein): involved in, ISS; IBA
